Organism: Homo sapiens
Source: Probes & Drugs

Targets (9):
- ALDH1A1 (aldehyde dehydrogenase 1 family member A1): biochemical pActivity 4.45
- AMPC: biochemical pActivity 4.0
- FBXO3 (F-box protein 3): biochemical pActivity 5.95
- FFP: biochemical pActivity 5.45
- MAPT (microtubule associated protein tau): biochemical pActivity 4.95
- PHKA2 (phosphorylase kinase regulatory subunit alpha 2): biochemical pActivity 4.45
- PKM (pyruvate kinase M1/2): biochemical pActivity 5.6
- RORC (RAR related orphan receptor C): biochemical pActivity 4.45
- TGR: biochemical pActivity 5.1

Compound: PD234009
